hereditary neurological disease
Homo sapiens, GenCC gene-disease validity submissions

Identifier: MONDO:0100545

Genes (3):
- MTCL1 (microtubule crosslinking factor 1): strong (autosomal recessive, PanelApp Australia) PMID:28283581 PMID:30548255
- PRRT2 (proline rich transmembrane protein 2): definitive (autosomal recessive, Ambry Genetics)
- VAC14 (VAC14 component of PIKFYVE complex): moderate (autosomal recessive, Ambry Genetics)
